alpha-amylase activity
Aspergillus nidulans FGSC A4, Gene Ontology annotations

Catalysis of the endohydrolysis of (1->4)-alpha-D-glucosidic linkages in polysaccharides containing three or more alpha-(1->4)-linked D-glucose units.

Identifier: GO:0004556
Parent terms: is a amylase activity
Aspect: molecular function
Evidence codes: IEA electronic annotation

Genes annotated directly: enables, IEA (5):
- ANIA_02018 (protein amyA)
- ANIA_03308 (protein amyD)
- ANIA_03388 (protein amyF)
- ANIA_04507 (protein amyC)
- ANIA_06324 (protein amyE)
